hla
Homo sapiens, Harmonizome dataset GeneRIF Biological Term Annotations

Set type: biological term
Association: gene-biological term associations from literature-supported statements describing functions of genes
Measurement: association by literature curation

Genes (140):
MYCN, KIR2DL2, ELAVL4, ARL15, PTPRN, IFNG, CYP2B6, MAPK3, PRKCD, CIITA, PSMB10, HAVCR2, KDM5D, TNFRSF19, FAS, KIR2DL3, MLH1, HLA-DMA, NFKBIL1, HLA-B, KRAS, KLRK1, CTAG1B, FCGR2A, MECOM,
ABCF1, IL12RB2, TP63, MIF, JAK2, SLC6A4, TNF, HLA-DRB1, PCNA, MICB, TPP2, TRB, PSORS1C1, HBA1, IL2RB, PRSS16, IL2RA, PSMB9, HLA-C, INS, LILRB1, IL4, MTOR, HLA-DMB, IL12B,
TNFSF13B, CD4, LILRA3, MAGEA4, GP6, HLA-DPA1, MMP2, HLA-DRB4, HLA-DRB3, LST1, GAD2, TCF19, CYP21A2, ITPR3, MAGEA1, TLR2, CTLA4, TICAM1, GET3, HLA-E, LILRB2, HLA-DRA, BTNL2, KIR3DL2, KIR3DS1,
NCR2, F8, CR1, IL23R, VDR, PSME2, CD19, KIR2DS2, HLA-DQA1, LTA, HLA-F, CXCR1, AGER, EHMT2, NPM1, SLC44A2, IL1RN, XAGE1B, IL2RG, MICA, HLA-DPB1, SLC30A8, HLA-G, IL10, HLA-DQB2,
ADAMTS13, KIR2DS1, CD74, WT1, CCL2, IFNL3, TERT, TNFRSF1A, TAP2, PML, IGF2, AIRE, LGALS9, TNFRSF8, MAPK1, SATB1, KIR3DL1, HLA-DQA2, SCGB2A2, PTPN22, B2M, MSH6, IL7R, PSMB8, NKX2-1,
NEWENTRY, FADD, HLA-A, CD8A, TAP1, NAMPT, KIR2DL1, DSG1, PSME1, MSH2, CXCL10, BAG6, HLA-DQB1, HFE, TAPBP
